Large elongated pulp chamber
Homo sapiens, Enrichr library DisGeNET

Set type: genes associated with a disease
Resource: https://www.disgenet.org

Genes (22):
WRAP53, TERC, NHP2, DKC1, TINF2, NOP10, FGF3, DEAF1, PEX6, PARN, RTEL1, EDA, TERT, RAI1, BRF1, TP63, IQSEC2, USB1, FLII, DLX3, PEX1, CTC1
